regulation of response to osmotic stress (GO:0047484)
Mus musculus, miEAA, GO Annotations indirect mature

microRNAs (14):
- mmu-miR-223-3p
- mmu-miR-297b-3p
- mmu-miR-3086-3p
- mmu-miR-30a-5p
- mmu-miR-362-5p
- mmu-miR-466a-3p
- mmu-miR-466d-3p
- mmu-miR-466e-3p
- mmu-miR-466n-3p
- mmu-miR-467g
- mmu-miR-669f-3p
- mmu-miR-669m-3p
- mmu-miR-687
- mmu-miR-741-3p
